Disease: Bardet-Biedl syndrome 14
Species: Homo sapiens
Database: GenCC gene-disease validity submissions
Identifier: MONDO:0014442

Genes (1):
- CEP290 (centrosomal protein 290): moderate (autosomal recessive, Genomics England PanelApp); strong (autosomal recessive, Labcorp Genetics (formerly Invitae)) PMID:16909394 PMID:17345604
